Doxorubicin Metabolism Pathway
Mus musculus, SMPDB, Enrichment Map gene sets

Identifier: SMP0000650
Note: members projected from human orthologs

Genes (15):
Ndufs7, Por, Xdh, Abcg2, Cbr3, Akr1a1, Abcb1a, Abcc2, Nqo1, Slc22a16, Akr1c18, Ndufs2, Cbr1, Nos3, Abcc1
